# fungal-type cell wall organization or biogenesis

Organism: Schizosaccharomyces pombe
Source: Gene Ontology annotations
Aspect: biological process
Evidence codes: IEA electronic annotation; IMP mutant phenotype; TAS traceable author statement

A process that results in the biosynthesis of constituent macromolecules, assembly, arrangement of constituent parts, or disassembly of a fungal-type cell wall.

Genes annotated directly (5):
- ksg1 (serine/threonine protein kinase Ksg1): involved in, IMP PMID:14625898
- mkh1 (MEK kinase (MEKK) Mkh1): involved in, IMP PMID:9199286
- pck2 (protein kinase C Pck2): involved in, IEA
- psu1 (beta-glucosidase Psu1): involved in, IMP PMID:10462482
- rho4 (Rho family GTPase Rho4): involved in, TAS PMID:12796297

Further genes annotated to more specific terms (54):
- aah1 (GPI-anchored glycosyl hydrolase family 13 protein)
- aah3 (GPI-anchored glycosyl hydrolase family 13 protein)
- agn1 (cell wall glucan endo-1,3-alpha-glucosidase Agn1)
- agn2 (glucan endo-1,3-alpha-glucosidase Agn2)
- ags1 (cell wall alpha-1,3-glucan synthase Ags1)
- asl1 (O-glucosyl hydrolase Asl1)
- bgl2 (glucan beta-glucosidase Bgl2)
- bgs1 (primary septum and spore wall linear 1,3-beta-glucan synthase catalytic subunit Bgs1)
- bgs2 (spore wall 1,3-beta-glucan synthase catalytic subunit Bgs2)
- bgs3 (cell wall 1,3-beta-glucan synthase catalytic subunit Bgs3)
- bgs4 (cell wall and secondary septum 1,6 branched 1,3-beta-glucan synthase catalytic subunit Bgs4)
- cda1 (chitin deacetylase Cda1)
- chr4 (SEL1/TPR repeat protein1, 3-beta-glucan synthase regulatory factor Chf3/Chr4)
- chs1 (chitin synthase I)
- crr1 (glycosyl hydrolase family Crr1)
- cwh43 (glycosylceramide biosynthesis protein)
- dcw1 (mannan endo-1,6-alpha-mannosidase)
- dfg501 (mannan endo-1,6-alpha-mannosidase)
- dfg502 (mannan endo-1,6-alpha-mannosidase)
- eng1 (cell septum surface endo-1,3-beta-glucanase Eng1)
- eng2 (endo-1,3(4)-beta-glucanase)
- exg1 (cell wall glucan 1,6-beta-glucosidase Exg1)
- exg2 (glucan glucosidase exg2)
- exg3 (cell wall glucan 1,3-beta-glucosidase Exg3)
- gaa1 (GPI-anchor transamidase complex subunit Gaa1)
- gab1 (Pig-U family GPI transamidase subunit)
- gas1 (1,3-beta-glucanosyltransferase Gas1)
- gas2 (1,3-beta-glucanosyltransferase Gas2)
- gas4 (1,3-beta-glucanosyltransferase Gas4)
- gas5 (1,3-beta-glucanosyltransferase Gas5)
- ghs2 (glucosidase)
- gpi16 (pig-T family GPI synthesis protein)
- gpi17 (putative pig-S family phosphatidylinositol-glycan biosynthesis protein)
- gpi8 (GPI-anchor transamidase)
- isp3 (protein isp3)
- knh1 (KRE9-like protein)
- mde10 (ADAM family peptidase Mde10)
- meu10 (GPI-anchored protein Meu10)
- mok11 (cell wall alpha-1,3-glucan synthase Mok11)
- mok12 (spore wall alpha-1,3-glucan synthase Mok12)
- mok13 (cell wall alpha-1,3-glucan synthase Mok13)
- mok14 (spore wall alpha-1,4-glucan synthase, meiotic Mok14)
- mug9 (protein mug9)
- ppb1 (calcium-dependent serine/threonine protein phosphatase calcineurin catalytic subunit Ppb1)
- pun1 (SUR7 family protein)
- pvg1 (Golgi pyruvyl transferase Pvg1)
- pvg2 (Golgi 4,6-pyruvylated galactose (PvGal) residue biosynthesis protein Pvg2)
- pvg5 (Golgi 4,6-pyruvylated galactose (PvGal) residue biosynthesis protein Pvg5)
- rgf1 (RhoGEF family guanine nucleotide exchange factor Rgf1)
- rgf2 (RhoGEF for Rho1 Rgf2)
- smi1 (beta-glucan synthase adaptor protein Smi1)
- SPOM_SPAC23H3.11C (glucosidase)
- SPOM_SPBC19C7.04C (uncharacterized protein)
- SPOM_SPBP23A10.11C (circularly permuted 1,3-beta-glucanase)

Identifier: GO:0071852
Synonyms: fungal-type cell wall organisation or biogenesis
Parent terms: is a cell wall organization or biogenesis
Child terms with annotated genes: fungal-type cell wall biogenesis (38); fungal-type cell wall organization (29); fungal-type cell wall polysaccharide metabolic process (25)
